Organism: Homo sapiens
Source: CellMarker 2.0
Tissue: Lung
Condition: Lung Adenocarcinoma

Marker genes (2):
- WT1 (WT1 transcription factor): experiment (PMID 34663877)
- UPK3B (uroplakin 3B): experiment (PMID 34663877)

Cell type: Mesothelial cell, Lung, Lung Adenocarcinoma
Cell Ontology: CL:0000077
Papers: Single-cell RNA sequencing reveals distinct tumor microenvironmental patterns in lung adenocarcinoma. Oncogene 2021 (PMID 34663877)
